Organism: Caenorhabditis elegans
Source: Gene Ontology annotations
Aspect: biological process
Evidence codes: IBA biological aspect of ancestor; IGI genetic interaction

Genes annotated directly (2):
- cdd-2 (Cytidine deaminase): involved in, IGI with cdd-1 PMID:26833730; IBA
- cdd-1 (Cytidine deaminase): involved in, IGI with cdd-2 PMID:26833730; IBA

GO term: uridine biosynthetic process
The chemical reactions and pathways resulting in the formation of uridine, uracil riboside, a ribonucleoside very widely distributed but occurring almost entirely as phosphoric esters in ribonucleotides and ribonucleic acids.
Identifier: GO:0046109
Synonyms: uridine anabolism; uridine biosynthesis; uridine formation; uridine synthesis
Parent terms: is a uridine metabolic process; is a pyrimidine ribonucleoside biosynthetic process
